Organism: Mus musculus
Source: Enrichr library miRTarBase 2017
Set type: experimentally supported targets of a microRNA
Resource: http://mirtarbase.mbc.nctu.edu.tw/

Genes (219):
Acer1, Aco1, Adra2b, Agl, Ajuba, Akap8, Aqp7, Arhgap19, B4galnt2, Bach2, Bcl2l11, Bloc1s3, Bpnt1, C12ORF65, C3ORF33, C5ar2, C5ORF22, Ca8, Ca9, Cbfa2t2, Cbln3, Ccdc127, Cd93, Cdk7, Cdk8,
Cenpl, Cep97, Cercam, Cflar, Cmklr1, Crkl, Csrnp3, Cyb5d2, Cybrd1, Dars2, Dclre1c, Ddhd2, Ddx19b, Decr2, Dhrs7b, Dhx37, Dnajc1, Dnase2a, Dqx1, Dusp3, Rho, Ecm2, Efr3b, Elmo2, Eno2,
Epb42, Ercc4, Ercc6, Exosc4, Fadd, Fam219b, Fam227a, Fnip2, Foxl1, Gaa, Gal3st3, Gdpgp1, Gfpt1, Gjc3, Gls, Gmeb1, Gng2, Gnl3l, Gpr68, H2ac15, Hapln4, Hdac4, Hook3, Iffo2, Ifnar1,
Ift56, Il1rl1, Irak2, Isg20l2, Iws1, Kcnk6, KIAA0408, KIAA1551, Kif24, Kif3a, Klf4, Klhl41, Knop1, Lats1, Lpp, Lrrc58, Lrrn4cl, Lyrm9, Man2a2, Marchf2, Mbd4, Mboat1, Mcc, Mcm5, Mdc1,
Mdga2, Med18, Mfap1a, Mfn1, Mfsd11, Mga, Mmachc, Mmp25, Mroh1, Mrpl35, Mrtfb, Mtf1, Mzt1, Ncan, Nip7, Nkiras1, Nosip, Nrcam, Nsl1, Nufip2, Ocln, Ogfod1, Ooep, Osbpl8, Oscp1,
P2ry4, Pafah1b2, Parp11, Pde4c, Pex13, Pgpep1, Plek, Pnpla3, Poglut3, Polr1b, Ppara, Ppih, Ppm1k, Prdx1, Prf1, Psmb11, Ptk6, Ptpn2, Pycr1, Rab11b, Rab11fip5, Rac2, Ramp1, Ranbp3l, Rbak,
Rbm11, Rbm34, Rbm8a, Rfxank, Rhbdl3, Rmi2, Rnd1, Samd8, Sc5d, Senp5, Sgms2, Shroom1, Siglece, Siral2, Slc15a1, Slc25a42, Slc2a4, Slc35e1, SLC35E2B, Slc8b1, Smad9, Smco1, Smtnl2, Sox7, Spib,
Stam, Stom, Ston2, Suv39h2, Syt15, Tasor, Tbc1d24, Tbl1xr1, Tcf25, Tex9, Tfam, Tigd3, Timmdc1, TNFRSF10A, Tox4, Tpgs2, Trim27, Trmt10a, Tstd2, Ttc23, Ttyh1, Tube1, Ube2j2, Ube2v2, Usp45,
Utp15, Vamp3, Vsig10, Wipf2, Xkrx, Xrcc2, Zbtb44, Zbtb6, Zbtb8a, Zbtb8b, Zdhhc3, Zfp354a, Zmat3, ZNF3, ZNF317, ZNF446, ZNF780B, ZNF799, Zyg11b

Gene list: mmu-miR-10a-5p
